Organism: Macaca mulatta
Source: Gene Ontology annotations
Aspect: biological process
Evidence codes: IBA biological aspect of ancestor; IEA electronic annotation

Genes annotated directly (4):
- A0A1D5Q9P6: involved in, IBA
- TAF12 (TATA-box binding protein associated factor 12): involved in, IEA; IBA
- TAF1L (TATA-box binding protein associated factor 1 like): involved in, IBA
- TAF7L (TATA-box binding protein associated factor 7 like): involved in, IBA

Genes annotated directly: involved in, IBA; IEA (9):
A0A1D5RDF2, F7HPQ9, GTF2B, GTF2A2, TAF6, TAF11, F7HPQ7, TAF1, TAF7

Genes annotated directly: involved in, IEA (11):
- TAF8 (TATA-box binding protein associated factor 8)
- TAF4 (TATA-box binding protein associated factor 4)
- GTF2E1 (general transcription factor IIE subunit 1)
- TAF13 (transcription initiation factor TFIID subunit 13)
- TAF5 (TATA-box binding protein associated factor 5)
- TAF10 (TATA-box binding protein associated factor 10)
- TAF2 (TATA-box binding protein associated factor 2)
- GTF2E2 (general transcription factor IIE subunit 2)
- TBP (TATA-box binding protein)
- TAF3 (TATA-box binding protein associated factor 3)
- ESR1 (estrogen receptor 1)

GO term: RNA polymerase II preinitiation complex assembly
The formation of a large multiprotein-DNA complex that self-assembles on gene promoter through the sequential recruitment of the general initiation factors that compose the preinitiation complex (PIC) (which may include TFIIA, TFIIB, TFIID, TFIIE, TFIIF, and TFIIH complexes). The PIC engages RNA polymerase II on its DNA template strand and sparks polymerization of the first few RNA nucleotides of the nascent transcript, of which 8 are base-paired with the DNA template within a DNA bubble. PIC assembly may result in a pause step, which marks the end of the PIC assembly and may be followed by promoter clearance (exact synonym: promoter escape). For RNA polymerase II PIC assembly is preceded by the formation of a nucleosome-free region that allows the transcription machinery to access the promoter DNA.
Identifier: GO:0051123
Synonyms: RNA polymerase II transcription PIC biosynthesis; RNA polymerase II transcription PIC formation; RNA polymerase II transcriptional preinitiation complex assembly; RNA polymerase II transcriptional preinitiation complex formation
Parent terms: is a transcription preinitiation complex assembly; part of transcription initiation at RNA polymerase II promoter
